RNA methyltransferase activity (GO:0008173)
Danio rerio, FishEnrichr library GO Molecular Function 2018

Set type: genes annotated to a Gene Ontology molecular function

Genes (18):
- mrm2 (mitochondrial rRNA methyltransferase 2)
- tgs1 (trimethylguanosine synthase 1)
- fbl (fibrillarin rRNA 2'-O-methyltransferase)
- ftsj3 (FtsJ RNA 2'-O-methyltransferase 3)
- bcdin3d (BCDIN3 domain containing)
- ftsj1 (FtsJ RNA 2'-O-methyltransferase 1)
- mrm3b (mitochondrial rRNA methyltransferase 3b)
- mepcea (methylphosphate capping enzyme a)
- mettl16 (methyltransferase 16, N6-methyladenosine)
- nsun6 (NOP2/Sun RNA methyltransferase 6)
- tyw3 (tRNA-yW synthesizing protein 3 homolog (S. cerevisiae))
- trmt5 (tRNA methyltransferase 5)
- mrm3a (mitochondrial rRNA methyltransferase 3a)
- nop2 (NOP2 nucleolar protein homolog (yeast))
- tyw2 (tRNA wybutosine-synthesizing protein 2)
- henmt1 (HEN methyltransferase 1)
- nsun5 (NOP2/Sun RNA methyltransferase 5)
- si:ch1073-157b13
